Organism: Mus musculus
Source: miEAA, miRTarBase mature

microRNAs (5):
- mmu-miR-301b-3p
- mmu-miR-223-3p
- mmu-miR-340-5p
- mmu-miR-17-5p
- mmu-miR-30e-5p

microRNA set: Lrrc55
